UHMK1 human kinase ARCHS4 coexpression
Homo sapiens, Enrichr library ARCHS4 Kinases Coexp

Set type: genes whose expression correlates most with the named gene across public RNA-seq samples
Resource: http://amp.pharm.mssm.edu/archs4

Genes (299):
SP3 TRIM25 FLII NOP9 SEC24A HYOU1 KLF13 ZC3H11A PURB LRRC59 IPO8 PRKAA1 TMOD3 ILRUN YBX1 KDM2A NUP205 DIP2B LNPEP MAN2A1 PCYT1A MYH9 PAK2 KTN1 UBE2Z
GANAB LMBRD2 PPP4R2 NSUN2 OGFRL1 FZD6 MYO1C ADGRG6 SETD7 ETS1 DDX17 BTBD1 SENP3 ITGB1 RANBP2 HDGF RPS6KA3 CDV3 TMEM123 TRRAP NR3C1 USP24 LPGAT1 MED13L NR1D2
EIF4B SURF4 SMCR8 LRBA NR2C2 ERGIC1 TFRC PIP5K1A FAM168B HNRNPL WNK1 EPRS1 DDX21 CERS2 UBP1 CAPRIN1 AHR HSP90B1 TRAPPC10 MGAT5 TXNRD1 NCEH1 NOTCH2 PPP3R1 MCL1
PTBP3 AHNAK AIDA PLCG2 MBD2 IL6ST PARP4 ETF1 MED13 ASPH RNF169 FAM91A1 MFN2 SPOPL PANK3 FAM13B PIKFYVE ARHGEF12 AP1G1 XPOT SPCS3 HTT DNAJC13 EIF4H SH3BP5L
MLEC CD46 TFDP1 CHUK EIF4G1 MAP3K1 MED1 CLTC ERBIN NEK7 ROCK2 PDS5A SEC61A1 HECTD1 UPF1 MSN CDC27 CPD HEATR1 TNKS2 HDLBP PCGF5 ICE1 ERAP1 GSPT1
ZDHHC20 CAB39 SZRD1 DIAPH1 ASXL2 ISY1-RAB43 MBNL1 TM9SF3 SAMD9 OSBPL3 DYNC1H1 UBE3C ITPR3 IL13RA1 BIRC6 ATP13A3 ADIPOR2 MYOF ACTR2 IRAK1 EFR3A SELENOI ATXN1L SLC30A1 ACTR3
TGOLN2 VPS13D CPNE3 TRAK2 OTULIN HUWE1 UBR5 ESYT2 SMG5 MTDH TOMM70 NEMP1 CMPK1 ABHD2 IQGAP1 STRN DDX3X OXSR1 NAA50 CDC50A TASOR2 APH1A PTP4A2 FAT1 LMAN1
CYLD RAP1A CCDC47 CAPN2 GNG12 AGFG1 ZFP91 UBQLN1 MTPN STAT1 NUP153 MET CAST BIVM-ERCC5 ADAR TGFBR2 BMP2K TAP2 DMXL1 SEL1L SUPT6H UAP1 ZBTB38 PDCD6IP ITGAV
AFF4 PPP4R3A APOL6 GPD2 GNS AHCTF1 C6orf89 EFCAB14 FAM199X TLN1 WDR26 IARS2 RASSF3 KPNB1 OSGIN2 CLPTM1L OSBPL8 UBR4 GBF1 CALR FAM20B SP1 SGPP1 UGGT1 KDM5C
PTPRJ AP2B1 TWF1 PRPF8 TACC1 PLEKHA2 MME GCN1 GNA13 IPO7 ADAM9 TMED5 MAPK1 ATP1A1 PCNX1 TRAM1 SSR3 VPS13A TRIP12 CANX BLTP2 RAD23B LASP1 EIF3B LRPPRC
RLIM PRKAR1A PICALM ANAPC1 PATL1 OPA1 GSR ANO6 OSBP JAK1 NSD1 WDR1 ECPAS PI4K2B SLK SEC24C NUFIP2 ZZEF1 DYRK1A ZDHHC7 PTPN11 RALGAPB ZDHHC5 ZBED6 IGF2R
ITPRID2 BPNT2 KHNYN KIF5B TNPO1 SETX COPA ZNF664 ATL3 CNOT1 JADE2 TOPBP1 SEC16A DPY19L1 FAM120A VPS13C FLNA PPTC7 ELK4 SLC71A2 PRKDC ANLN ARFGEF2 MTMR12
